GO term: pyruvate, water dikinase activity
Species: Pseudomonas aeruginosa PAO1
Database: Gene Ontology annotations
Description: Catalysis of the reaction: ATP + H2O + pyruvate = AMP + 2 H+ + phosphate + phosphoenolpyruvate.
Identifier: GO:0008986
Synonyms: PEP synthase activity; water pyruvate dikinase activity
Parent terms: is a kinase activity; is a phosphotransferase activity, paired acceptors
Aspect: molecular function
Evidence codes: IBA biological aspect of ancestor; IEA electronic annotation

Genes annotated directly (1):
- ppsA (phosphoenolpyruvate synthase): enables, IEA; IBA
